PAN complex
Xenopus tropicalis, Gene Ontology annotations

A complex that possesses poly(A)-specific ribonuclease activity; catalyzes the message-specific shortening of mRNA poly(A) tails. Contains at least two subunits, known as Pan2p and Pan3p in Saccharomyces.

Identifier: GO:0031251
Synonyms: poly(A) nuclease complex
Parent terms: is a exoribonuclease complex; part of cytoplasm
Aspect: cellular component
Evidence codes: IBA biological aspect of ancestor; IEA electronic annotation; ISS sequence or structural similarity

Genes annotated directly (2):
- pan2 (poly(A) specific ribonuclease subunit PAN2): part of, IEA; IBA
- pan3 (poly(A) specific ribonuclease subunit PAN3): part of, IEA; ISS; IBA
